Set: Eccrine Poroma
Species: Homo sapiens
Database: Harmonizome dataset DisGeNET Gene-Disease Associations
Link: https://www.disgenet.org/browser/0/1/0/C1533161
Set type: disease
Association: gene-disease associations curated from genetic association studies
Measurement: genetic association by data aggregation from genome-wide association and other genetic association studies

Genes (10):
- APC (APC regulator of Wnt signaling pathway)
- CDKN2A (cyclin dependent kinase inhibitor 2A)
- EGFR (epidermal growth factor receptor)
- HRAS (HRas proto-oncogene, GTPase)
- MAML2 (mastermind like transcriptional coactivator 2)
- NUTM1 (NUT midline carcinoma family member 1)
- PCNA (proliferating cell nuclear antigen)
- TP53 (tumor protein p53)
- WWTR1 (WW domain containing transcription regulator 1)
- YAP1 (Yes1 associated transcriptional regulator)
